Organism: Mus musculus
Source: Mouse Genome Informatics, Mammalian Phenotype annotations of single-gene genotypes

Genes whose perturbation gives this phenotype (4):
- Gpx1: Gpx1<tm1Ysh>/Gpx1<tm1Ysh> PMID:8759521
- Gpx3: Gpx3<tm1Hjco>/Gpx3<tm1Hjco> PMID:20015939
- Lrp2 (low density lipoprotein receptor-related protein 2): Lrp2<m267Asp>/Lrp2<m267Asp> PMID:20653565; Lrp2<tm1Her>/Lrp2<tm1Her> PMID:24434121
- Nfe2l2 (nuclear factor, erythroid derived 2, like 2): Nfe2l2<tm1Ywk>/Nfe2l2<tm1Ywk> PMID:20692336

Phenotype: decreased glutathione peroxidase activity
reduced ability to catalyze the reaction: 2 glutathione + hydrogen peroxide = oxidized glutathione + 2 H2O
Identifier: MP:0011603
Synonyms: decreased glutathione:hydrogen-peroxide oxidoreductase activity; decreased GSH peroxidase activity; decreased non-selenium glutathione peroxidase activity; decreased reduced glutathione peroxidase activity; decreased selenium-glutathione peroxidase activity; reduced GSH peroxidase activity
Parent terms: is a abnormal glutathione peroxidase activity; is a decreased peroxidase activity
